Organism: Homo sapiens
Source: Rat Genome Database Pathway Ontology annotations
Evidence codes: ISO sequence orthology; TAS traceable author statement

Genes annotated directly (4):
- SLC2A3 (solute carrier family 2 member 3): TAS PMID:15449578; TAS PMID:15466941
- SLC2A1 (solute carrier family 2 member 1): TAS PMID:15449578; TAS PMID:15466941; ISO PMID:2211693
- SLC2A4 (solute carrier family 2 member 4): TAS PMID:15449578; TAS PMID:15466941
- SLC2A2 (solute carrier family 2 member 2): TAS PMID:15449578

Further genes annotated to more specific terms (73):
ACTR2, ACTR3, AKT1, AKT2, ARPC1A, ARPC1B, ARPC2, ARPC3, ARPC4, ARPC5, ASIP, BAIAP2, CALM1, CALM2, CALM3, CBL, CFL1, CRK, CYFIP1, DENND1C, DENND4A, DENND4B, DENND4C, GSK3B, GYS1,
INS, INSR, IQGAP1, KIF3A, KIF5B, LIMK1, LNPEP, MYO1C, MYO5A, MYO5B, PAK1, PLEKHG4, PPP1CC, PPP1R3A, PREX1, PRKCI, PRKCZ, RAB10, RAB11A, RAB13, RAB14, RAB2A, RAB3IP, RAB4A, RAB5A,
RAB8A, RAB8B, RAC1, RAPGEF1, RHOQ, SFN, SNAP23, SORBS1, SSH1, STX4, STXBP3, STXBP4, TBC1D1, TBC1D4, TIAM1, TRIP10, VAMP2, YWHAB, YWHAE, YWHAG, YWHAH, YWHAQ, YWHAZ

Pathway: facilitative sugar transporter mediated glucose transport pathway
The GLUT family contains 14 members in mammals which can be grouped into 3 classes based on sequence similarities. The members of group I (best characterized) and of group III transporters facilitate glucose transport.
Identifier: PW:0000560
Parent terms: is a glucose transport pathway
Child terms with annotated genes: insulin responsive facilitative sugar transporter mediated glucose transport pathway (74); altered facilitative sugar transporter mediated glucose transport pathway (2)
